N-terminal peptidyl-proline dimethylation
Rattus norvegicus, Gene Ontology annotations

The methylation of the N-terminal proline of proteins to form the derivative N,N-dimethyl-L-proline.

Identifier: GO:0018016
Parent terms: is a N-terminal protein amino acid modification
Aspect: biological process
Evidence codes: ISS sequence or structural similarity

Genes annotated directly (1):
- Ntmt1 (N-terminal Xaa-Pro-Lys N-methyltransferase 1): involved in, ISS
